# GOMF_ISOPRENOID_BINDING

Organism: Homo sapiens
Source: MSigDB 2026.2.Hs, GO molecular function

isoprenoid binding

Members (38):
ABCA4 ADH4 ADH7 ALDH1A2 COQ9 CRABP1 CRABP2 CYP26A1 CYP26B1 CYP26C1 CYP27C1 CYP2W1 FABP5 IGF2R LCN12 LRAT NR2F2 OPN3 OPN4 OPN5 PTGDS RARA RBP1 RBP2 RBP3
RBP4 RBP5 RBP7 RGR RHO RLBP1 RXRA SERPINA5 UGT1A1 UGT1A3 UGT1A7 UGT1A8 UGT1A9

Exact source: GO:0019840
